GO term: acetylcholine-gated channel complex
Species: Xenopus tropicalis
Database: Gene Ontology annotations
Description: A homo- or hetero-pentameric protein complex that forms a transmembrane channel through which ions may pass in response to acetylcholine binding.
Identifier: GO:0005892
Synonyms: nicotinic acetylcholine-gated receptor-channel complex
Parent terms: is a monoatomic ion channel complex; is a plasma membrane signaling receptor complex
Aspect: cellular component
Evidence codes: IBA biological aspect of ancestor; IEA electronic annotation

Genes annotated directly (2):
- chrna9 (cholinergic receptor, nicotinic alpha 9): part of, IEA
- chrng (cholinergic receptor, nicotinic gamma): part of, IEA; IBA

Genes annotated directly: part of, IBA (13):
chrna1, chrna4, chrna5, chrna6, chrna7, chrnb1, chrnb2, chrnb3, chrnb4, chrnd, chrne, LOC100487782, LOC101732933
